Organism: Homo sapiens
Source: ChEA3 tissue library, urinary
Content: genes co-expressed with the factor in samples of this tissue

Co-expressed genes (300):
SOX6, COL4A4, CREBRF, PKD2, SOSTDC1, USP9YP10, PLXNA4, CAPN12, VAMP2, RAB14, CMB9-22P13.1, AC008914.1, CBX3P3, SLC24A5, RUFY3, IRX2, MRPL49P1, KRT8P41, RP11-359M6.2, THSD7A, TFAP2B, RP11-435P24.2, RPS19P3, RP11-161H23.8, CTD-2290C23.1,
TRIB2, HIGD1C, HOXB8, RP11-667M19.1, RP11-8L18.2, AC005752.10, ARMC10, GPRC5B, EDN3, TENT4B, TCF21, RP11-820K3.2, SLC5A8, HIPK2, FNIP2, CDK19, MAF, VEZF1, ELF5, UGT8, BASP1P1, FAM81A, MOB3B, PTPRD, THRA,
CCNY, RP1-292B18.1, PPM1H, EMX2, KMT5B, RP1-95L4.3, ANGPT1, MTND5P22, TSHZ1, AK3, TEX56P, IRX1, FGF9, CDKN1C, NDFIP1, BLNK, NR2F2, AL049829.1, ADD3, LAMTOR3P2, FGFR1OP2, SLC16A7, TSC22D1, RP4-814D15.2, MOXD1,
MIA2, RP11-290L7.5, AC005786.3, DACH1, RPRD2, POLR2M, ZMYND11, NXPE4, DOC2B, EML5, KLRC1, HNF1B, ELFN1, FLRT2, PURA, KCTD9P3, ATP1B2, ENPP5, PGM5P4, SLC14A2, IGFBP5, C14orf132, ACADL, RP11-24B13.2, LGI2,
AC007347.1, LGR4, RP11-10A14.8, CPEB3, MTND2P9, AC012454.4, MTCO1P24, CPN1, PRSS35, F7, PRSS37, LHX1, MT-ND6, ZNF618, RARB, SNRPFP1, VDAC1P4, CLDN19, ZFAND3, CUX1, PALS1, ESRRG, RP11-299H22.3, TMX4, LHFPL3,
MAFB, RP11-157B13.1, RP11-157B13.14, RP11-106D4.3, AC016753.1, TIMP3, ACVR1B, TEX26, LRP6, FGFR2, AFAP1L2, CAPN6, RP11-694O4.1, TEK, SEC62, ARMCX3, SCIN, CPEB4, RP13-93L13.2, BTF3P9, AC016739.2, RP11-480I12.2, GABRA2, AC079150.2, DYNLL1P2,
AC008850.3, RET, RP11-665E10.1, H3-5, RP11-366M4.14, RPL30P14, XIAP, EDNRB, RASL11B, RETREG1, SMARCA2, RP1-22N22.1, MFSD6L, PKP4, CELF1, RP11-85G20.2, ADAMTS16, AQP2, TARM1, PHACTR1, KCNJ5, RPL23AP12, CLUL1, PPP2CB, HOXD8,
NME7, LPIN2, BTG1, IKZF4, MTND6P18, MTND1P23, DNMT3A, APOOP1, C1QTNF3, COL4A3, AHCYL1, NDUFB9P2, APLNR, RP11-123M21.2, COX5BP1, LIX1, COX6CP10, DCD, MXI1, RGL1, CXCL12, SPOCK2, SULT1E1, C1orf210, EIF2S2P4,
ARMCX2, PCDH17, RP11-126D17.1, RP11-585K6.2, COX6CP16, RPL34P33, RP11-467L13.4, MAL, TCF7L2, SCDP1, RPL10P3, PES1P2, KB-1205A7.1, PODXL, SETBP1, CD40LG, EIF3LP3, CAMK1G, GNAQ, AC092573.2, PHYHIPL, RP11-137N23.1, RP11-396C23.3, CTTNBP2, OR13I1P,
RP3-437C15.1, ATP5F1AP7, RP3-406A7.3, RP1-136J15.5, TECRP2, H4C12, PGAM1P2, AC111200.7, RANP4, CCDC160, RP11-30K9.7, POTEKP, SNAP23P1, KLHDC8A, ATP5F1BP1, RPLP1P11, SLC25A5P8, THAP12P6, FMN1, PPP2R3A, RP5-837J1.1, CASR, FZD1, KLHL13, MOG,
PLPP3, EFHC2, HMGB3P31, RPS19P1, DPH3P1, CHCHD3P3, RP1-182O16.1, GSPT2, RP11-438L7.3, RP11-98H4.1, AC099535.4, RP11-575G13.3, NRIP2, AP000568.2, RP1-91J24.1, RPL7P5, RPL7AP66, RPL17P20, PTPRO, ATP5MC2P1, RP11-481K9.4, RP1-146I3.1, ALDOAP2, NPNT, IMMTP1,
HNRNPA1P46, SRPK2P1, SALL1, VTI1BP1, AC079305.5, RPS20P35, BMPR1B, MAPRE1P1, AC068137.13, DNAJC19P9, ITPR1, RP11-514O12.4, ZFAND6P1, KBTBD11, DMRTC1B, UBBP3, RP11-229A12.2, BTF3L4P3, RP6-29D12.3, MTCO1P45, TBL1Y, RPS4XP3, RNFT1P3, FABP3P2, RP11-829H16.2

Transcription factor: POU3F4 (POU class 3 homeobox 4)
